# Brain_Fardin09_11genes

Organism: Homo sapiens
Source: GeneSigDB
Tissue: Brain
Study organism: Human
Platform: affy_U133Plus2
Source paper: PMID 19832978, Table21

Table 2. Hypoxia gene signature; well characterized genes related to angiogenesis  apoptosis  glycolysis  and metabolism that are known to be induced by hypoxia in cells of different lineage

Genes (7):
ALDOC, VEGFA, BNIP3, DDIT4, AK4, PDK1, FAM162A
